GO term: regulation of cell cycle
Species: Candida parapsilosis CDC317
Database: Gene Ontology annotations
Description: Any process that modulates the rate or extent of progression through the cell cycle.
Identifier: GO:0051726
Synonyms: cell cycle modulation; cell cycle regulation; control of cell cycle progression; modulation of cell cycle progression; regulation of cell cycle progression; regulation of progression through cell cycle
Parent terms: is a regulation of cellular process
Regulates: regulates cell cycle
Child terms with annotated genes: regulation of mitotic cell cycle (49); regulation of cell cycle process (71); negative regulation of cell cycle (43); positive regulation of cell cycle (39); regulation of meiotic cell cycle (16)
Aspect: biological process
Evidence codes: IEA electronic annotation

Genes annotated directly (2):
- DOT1 (histone methyltransferase): acts upstream of or within, IEA
- CPAR2_701110 (uncharacterized protein): acts upstream of or within, IEA

Further genes annotated to more specific terms (74):
MEC1, CPAR2_702230, CDC6, MAD2, TOR1, PDE1, CPAR2_603660, AFL1, CPAR2_102450, PTP1, GCN2, RCK2, GLC7, CPAR2_406290, DBF2, CPAR2_103760, HRR25, CDC42, UBC4, MOB1, DDC1, RHO1, MKC1, GCN1, SDS22,
CDC28, RFC2, HOG1, PPH21, CMP1, RGD1, CDC45, CDC24, CSM3, CLB2, CDC5, CLN3, RAD53, ORC1, BUB2, TFB3, TEM1, CDC55, CPAR2_407680, RIM15, RTS1, SWI4, HTA2, CPAR2_500790, CDC7,
RAD50, ROM2, ADA2, BUB1, BMH1, MRE11, CCN1, PHO85, CDC14, SHA3, CDC15, GIN4, CMK2, CPAR2_704020, GLE2, YPT31, IPL1, TEL1, KIN3, CDH1, SSU72, MIH1, CST20, CDC4
